Organism: Macaca mulatta
Source: Gene Ontology annotations
Aspect: molecular function
Evidence codes: IEA electronic annotation

Genes annotated directly (1):
- RRM1: enables, IEA

GO term: UDP reductase activity
Catalysis of the reaction: dUDP + thioredoxin disulfide + H2O = UDP + thioredoxin.
Identifier: GO:0051062
Parent terms: is a ribonucleoside-diphosphate reductase activity, thioredoxin disulfide as acceptor
